# positive regulation of transcription elongation by RNA polymerase II

Organism: Candida albicans SC5314
Source: Gene Ontology annotations
Aspect: biological process
Evidence codes: IBA biological aspect of ancestor; IEA electronic annotation

Any process that activates or increases the frequency, rate or extent of transcription elongation, the extension of an RNA molecule after transcription initiation and promoter clearance by the addition of ribonucleotides, catalyzed by RNA polymerase II.

Genes annotated directly (5):
- CAALFM_C302260CA (cyclin-dependent serine/threonine protein kinase): involved in, IBA
- CAALFM_C700070CA (uncharacterized protein): involved in, IBA
- CDC73 (Cdc73p): involved in, IBA
- ESS1 (peptidylprolyl isomerase): acts upstream of or within, IEA
- TFG1 (transcription factor IIF subunit): acts upstream of or within, IEA

Identifier: GO:0032968
Synonyms: positive regulation of RNA elongation from RNA polymerase II promoter; positive regulation of transcription elongation from RNA polymerase II promoter
Parent terms: is a positive regulation of DNA-templated transcription, elongation; is a regulation of transcription elongation by RNA polymerase II; is a positive regulation of transcription by RNA polymerase II
Regulates: positively regulates transcription elongation by RNA polymerase II
